# proteasome regulatory particle, lid subcomplex

Organism: Candidozyma auris
Source: Gene Ontology annotations
Aspect: cellular component
Evidence codes: IEA electronic annotation

The subcomplex of the proteasome regulatory particle that forms the peripheral lid, which is added on top of the base subcomplex.

Genes annotated directly (1):
- B9J08_001222: part of, IEA

Identifier: GO:0008541
Parent terms: is a protein-containing complex; part of proteasome regulatory particle
